microRNA set: positive regulation of synapse maturation (GO:0090129)
Species: Rattus norvegicus
Database: miEAA, GO Annotations indirect mature

microRNAs (1):
rno-miR-450a-5p
